GOBP_ISOTYPE_SWITCHING_TO_IGG_ISOTYPES
Homo sapiens, MSigDB 2026.2.Hs, GO biological process

isotype switching to IgG isotypes

Exact source: GO:0048291

Members (7):
HSPD1, IL4, MLH1, MSH2, PAXIP1, PMS2, SLC15A4
